# resistance to cycloheximide (part 3 of 3)

Organism: Schizosaccharomyces pombe
Source: PomBase single-locus phenotype annotations

An increased chemical resistance phenotype observed in the vegetative growth phase of the life cycle in which cells grow in the presence of a higher concentration of cycloheximide than normal.

Genes whose perturbation gives this phenotype, continued:
- jmj4: jmj4delta (deletion, cell growth assay) PMID:37787768
- SPOM_SPBC1773.16C (transcription factor): SPBC1773.16cdelta (deletion, cell growth assay) PMID:37787768
- vps32: vps32delta (deletion, cell growth assay) PMID:37787768
- fio1: fio1delta (deletion, cell growth assay) PMID:37787768
- brl1: brl1delta (deletion, cell growth assay) PMID:37787768
- rap1: rap1delta (deletion, cell growth assay) PMID:37787768
- ebs1: esl1delta (deletion, cell growth assay) PMID:37787768
- inp2: inp2delta (deletion, cell growth assay) PMID:37787768
- vps20: vps20delta (deletion, cell growth assay) PMID:37787768
- rec24: rec24delta (deletion, cell growth assay) PMID:37787768
- ani2: ani2delta (deletion, cell growth assay) PMID:37787768
- SPOM_SPAC18B11.11: SPAC18B11.11delta (deletion, cell growth assay) PMID:37787768
- vms1: vms1delta (deletion, cell growth assay) PMID:37787768
- rpl901: rpl901delta (deletion, cell growth assay) PMID:37787768
- eng2: eng2delta (deletion, cell growth assay) PMID:37787768
- atg1802: atg1802delta (deletion, cell growth assay) PMID:37787768
- irc3: irc3delta (deletion, cell growth assay) PMID:37787768
- SPOM_SPBP8B7.32: SPBP8B7.32delta (deletion, cell growth assay) PMID:37787768
- cph1: cph1delta (deletion, cell growth assay) PMID:37787768
- mak2: mak2delta (deletion, cell growth assay) PMID:37787768
- rec6 (meiotic recombination protein Rec6): rec6delta (deletion, cell growth assay) PMID:37787768
- rmt3: rmt3delta (deletion, cell growth assay) PMID:37787768
- csc1 (FHA domain-containing protein): csc1delta (deletion, cell growth assay) PMID:37787768
- spd1: spd1delta (deletion, cell growth assay) PMID:37787768
- qcr2: qcr2delta (deletion, cell growth assay) PMID:37787768
- mlg1: mlg1delta (deletion, cell growth assay) PMID:37787768
- seh1: seh1delta (deletion, cell growth assay) PMID:37787768
- loz1 (zf-C2H2 type transcription factor): loz1delta (deletion, cell growth assay) PMID:37787768
- SPOM_SPCC191.10: SPCC191.10delta (deletion, cell growth assay) PMID:37787768
- SPOM_SPAC56E4.07: SPAC56E4.07delta (deletion, cell growth assay) PMID:37787768
- fet4: fet4delta (deletion, cell growth assay) PMID:37787768
- rpl1701: rpl1701delta (deletion, cell growth assay) PMID:37787768
- cgs2: cgs2delta (deletion, cell growth assay) PMID:37787768
- mod5: mod5delta (deletion, cell growth assay) PMID:37787768
- sxa1 (aspartic protease Sxa1): sxa1delta (deletion, cell growth assay) PMID:37787768
- nep1: nep1delta (deletion, cell growth assay) PMID:37787768
- gor1: gor1delta (deletion, cell growth assay) PMID:37787768
- ada1: ada1delta (deletion, cell growth assay) PMID:37787768
- rrg9: rrg9delta (deletion, cell growth assay) PMID:37787768
- rpl6: rpl6delta (deletion, cell growth assay) PMID:37787768
- dni1: dni1delta (deletion, cell growth assay) PMID:37787768
- coq10: coq10delta (deletion, cell growth assay) PMID:37787768
- slm9: slm9delta (deletion, cell growth assay) PMID:37787768
- pet127: pet127delta (deletion, cell growth assay) PMID:37787768
- tal1: tal1delta (deletion, cell growth assay) PMID:37787768
- vps28: vps28delta (deletion, cell growth assay) PMID:37787768
- SPOM_SPBC21C3.12C: SPBC21C3.12cdelta (deletion, cell growth assay) PMID:37787768
- mfs3: mfs3delta (deletion, cell growth assay) PMID:37787768
- SPOM_SPBC8D2.18C: sah1delta (deletion, cell growth assay) PMID:37787768
- mug146: mug146delta (deletion, cell growth assay) PMID:37787768
- tfb6: tfb6delta (deletion, cell growth assay) PMID:37787768
- rga8: rga8delta (deletion, cell growth assay) PMID:37787768
- apn2: apn2delta (deletion, cell growth assay) PMID:37787768
- vps36: vps36delta (deletion, cell growth assay) PMID:37787768
- SPOM_SPAC1705.02: SPAC1705.02delta (deletion, cell growth assay) PMID:37787768
- SPOM_SPCC794.06 (TDT malic acid transporter): SPCC794.06delta (deletion, cell growth assay) PMID:37787768
- pdp2: pdp2delta (deletion, cell growth assay) PMID:37787768
- loc1: loc1delta (deletion, cell growth assay) PMID:37787768
- psi1: psi1delta (deletion, cell growth assay) PMID:37787768
- slr1 (RNA-binding protein): slr1delta (deletion, cell growth assay) PMID:37787768
- SPOM_SPCC16A11.03C: SPCC16A11.03cdelta (deletion, cell growth assay) PMID:37787768
- rps001: rps001delta (deletion, cell growth assay) PMID:37787768
- SPOM_SPCC663.18: SPCC663.18delta (deletion, cell growth assay) PMID:37787768
- rdl2: rdl2delta (deletion, cell growth assay) PMID:37787768
- ubi4: ubi4delta (deletion, cell growth assay) PMID:37787768
- trm61: trm61delta (deletion, cell growth assay) PMID:37787768
- pun1: pun1delta (deletion, cell growth assay) PMID:37787768
- SPOM_SPAC24B11.07C: SPAC24B11.07cdelta (deletion, cell growth assay) PMID:37787768
- toe3: toe3delta (deletion, cell growth assay) PMID:37787768
- SPOM_SPBP4H10.18C: SPBP4H10.18cdelta (deletion, cell growth assay) PMID:37787768
- arg5: arg5delta (deletion, cell growth assay) PMID:37787768
- are1: are1delta (deletion, cell growth assay) PMID:37787768
- ppk22: ppk22delta (deletion, cell growth assay) PMID:37787768
- SPOM_SPAC20G8.02: SPAC20G8.02delta (deletion, cell growth assay) PMID:37787768
- yip12: yip12delta (deletion, cell growth assay) PMID:37787768
- cld1: SPAC6G10.03cdelta (deletion, cell growth assay) PMID:37787768
- ftp105 (Ubp5 interacting protein Ftp10): hid1delta (deletion, cell growth assay) PMID:37787768
- SPOM_SPBC1198.03C: SPBC1198.03cdelta (deletion, cell growth assay) PMID:37787768
- scn1: scn1delta (deletion, cell growth assay) PMID:15126629
- fsv1: fsv1delta (deletion, cell growth assay) PMID:37787768
- dbl3 (uncharacterized protein): dbl3delta (deletion, cell growth assay) PMID:37787768
- cmc1: cmc2delta (deletion, cell growth assay) PMID:37787768
- rpp203 (ribosomal protein P2): rpp203delta (deletion, cell growth assay) PMID:37787768
- ppk31 (serine/threonine protein kinase Ppk31): ppk31delta (deletion, cell growth assay) PMID:37787768
- psl1: psl1delta (deletion, cell growth assay) PMID:37787768
- SPOM_SPAC2F3.05C: SPAC2F3.05cdelta (deletion, cell growth assay) PMID:37787768
- SPOM_SPCC13B11.02C: SPCC13B11.02cdelta (deletion, cell growth assay) PMID:37787768
- SPOM_SPAC22G7.03: SPAC22G7.03delta (deletion, cell growth assay) PMID:37787768
- abc2: abc2delta (deletion, cell growth assay) PMID:37787768
- zrg17 (Zn(2+) transporter Zrg17): zrg17delta (deletion, cell growth assay) PMID:37787768
- SPOM_SPCPB16A4.06C: SPCPB16A4.06cdelta (deletion, cell growth assay) PMID:37787768
- mik1: mik1delta (deletion, cell growth assay) PMID:37787768
- sdh8 (protein Sdh8): sdh8delta (deletion, cell growth assay) PMID:37787768
- SPOM_SPBC14F5.10C: SPBC14F5.10cdelta (deletion, cell growth assay) PMID:37787768
- jmj2: jmj2delta (deletion, cell growth assay) PMID:37787768
- set7: set7delta (deletion, cell growth assay) PMID:37787768
- hba1: hba1delta (deletion, cell growth assay) PMID:37787768
- ppa1 (serine/threonine protein phosphatase PP2A catalytic subunit Ppa1): ppa1delta (deletion, cell growth assay) PMID:37787768
- fzr3: fzr3delta (deletion, cell growth assay) PMID:37787768
- SPOM_SPAC57A7.07C: mht1delta (deletion, cell growth assay) PMID:37787768
- mms2: mms2delta (deletion, cell growth assay) PMID:37787768
- cyt2: cyt2delta (deletion, cell growth assay) PMID:37787768
- oca2: oca2delta (deletion, cell growth assay) PMID:37787768
- ptr2: ptr2delta (deletion, cell growth assay) PMID:37787768
- ubp15: ubp15delta (deletion, cell growth assay) PMID:37787768
- sds23: sds23delta (deletion, cell growth assay) PMID:37787768
- rhp26: rhp26delta (deletion, cell growth assay) PMID:37787768
- ips1: ips1delta (deletion, cell growth assay) PMID:37787768
- tea2: tea2delta (deletion, cell growth assay) PMID:37787768
- pof15: pof15delta (deletion, cell growth assay) PMID:37787768
- pom34: pom34delta (deletion, cell growth assay) PMID:37787768
- SPOM_SPBC800.11: SPBC800.11delta (deletion, cell growth assay) PMID:37787768
- tea3: tea3delta (deletion, cell growth assay) PMID:37787768
- isp5: isp5delta (deletion, cell growth assay) PMID:37787768
- rpl1201 (60S ribosomal protein uL11): rpl1201delta (deletion, cell growth assay) PMID:37787768
- tif213: tif213delta (deletion, cell growth assay) PMID:37787768
- SPOM_SPAC3F10.16C (HSR1-like GTP-binding protein): SPAC3F10.16cdelta (deletion, cell growth assay) PMID:37787768
- SPOM_SPCC1393.12: SPCC1393.12delta (deletion, cell growth assay) PMID:37787768
- bdf2 (bromodomain-containing protein): bdf2delta (deletion, cell growth assay) PMID:37787768
- nrm1 (protein nrm1): nrm1delta (deletion, cell growth assay) PMID:37787768
- psy2: psy2delta (deletion, cell growth assay) PMID:37787768
- SPOM_SPBPB21E7.11: SPBPB21E7.11delta (deletion, cell growth assay) PMID:37787768
- exo70: exo70delta (deletion, cell growth assay) PMID:37787768
- pph3: pph3delta (deletion, cell growth assay) PMID:37787768
- amt2: amt2delta (deletion, cell growth assay) PMID:37787768
- vhc1: vhc1delta (deletion, cell growth assay) PMID:37787768
- SPOM_SPAC922.09: SPAC922.09delta (deletion, cell growth assay) PMID:37787768
- SPOM_SPBC16H5.08C: SPBC16H5.08cdelta (deletion, cell growth assay) PMID:37787768
- rps1102: rps1102delta (deletion, cell growth assay) PMID:37787768
- mug178 (mitochondrial 37S ribosomal protein bS1m): mug178delta (deletion, cell growth assay) PMID:37787768
- SPOM_SPAC4A8.14: SPAC4A8.14delta (deletion, cell growth assay) PMID:37787768
- mnr2: mnr2delta (deletion, cell growth assay) PMID:37787768
- SPOM_SPCC297.06C: SPCC297.06cdelta (deletion, cell growth assay) PMID:37787768
- cwf11: cwf11delta (deletion, cell growth assay) PMID:37787768
- cpn1: cpn1delta (deletion, cell growth assay) PMID:37787768
- gst4: gst4delta (deletion, cell growth assay) PMID:37787768
- clr4: clr4delta (deletion, cell growth assay) PMID:37787768
- ubi2 (ubiquitin-60S ribosomal protein L40 fusion protein): ubi2delta (deletion, cell growth assay) PMID:37787768
- ymc1: ymc1delta (deletion, cell growth assay) PMID:37787768
- cwf20: cwf20delta (deletion, cell growth assay) PMID:37787768
- utp20: utp20delta (deletion, cell growth assay) PMID:37787768
- pan3: pan3delta (deletion, cell growth assay) PMID:37787768
- yip11: yip11delta (deletion, cell growth assay) PMID:37787768
- pus3: pus3delta (deletion, cell growth assay) PMID:37787768
- iwr1: iwr1delta (deletion, cell growth assay) PMID:37787768
- mok13: mok13delta (deletion, cell growth assay) PMID:37787768
- mcp1: mcp1delta (deletion, cell growth assay) PMID:37787768
- dsc4: dsc4delta (deletion, cell growth assay) PMID:37787768
- rad1 (checkpoint clamp complex protein Rad1): rad1delta (deletion, cell growth assay) PMID:37787768
- alg9: alg9delta (deletion, cell growth assay) PMID:37787768
- SPOM_SPAC16A10.03C: SPAC16A10.03cdelta (deletion, cell growth assay) PMID:37787768
- rct1: rct1delta (deletion, cell growth assay) PMID:37787768
- SPOM_SPAC824.03C: SPAC824.03cdelta (deletion, cell growth assay) PMID:37787768
- gpd3: gpd3delta (deletion, cell growth assay) PMID:37787768
- end3: end3delta (deletion, cell growth assay) PMID:37787768
- sdh2: sdh2delta (deletion, cell growth assay) PMID:37787768
- hem2 (porphobilinogen synthase Hem2): hem2delta (deletion, cell growth assay) PMID:37787768
- jmj1: jmj1delta (deletion, cell growth assay) PMID:37787768
- mug191: mug191delta (deletion, cell growth assay) PMID:37787768
- rad17: rad17delta (deletion, cell growth assay) PMID:37787768
- set10: set10delta (deletion, cell growth assay) PMID:37787768
- aah1: aah1delta (deletion, cell growth assay) PMID:37787768
- SPOM_SPAC4F10.16C: SPAC4F10.16cdelta (deletion, cell growth assay) PMID:37787768
- swi1: swi1delta (deletion, cell growth assay) PMID:37787768
- lvs1: lvs1delta (deletion, cell growth assay) PMID:37787768
- ker1: ker1delta (deletion, cell growth assay) PMID:37787768
- mug110: mug110delta (deletion, cell growth assay) PMID:37787768
- put2: put2delta (deletion, cell growth assay) PMID:37787768
- fhl1: fhl1delta (deletion, cell growth assay) PMID:37787768
- ndi1: ndi1delta (deletion, cell growth assay) PMID:37787768
- rgf2: rgf2delta (deletion, cell growth assay) PMID:37787768
- SPOM_SPBPJ4664.05 (uncharacterized protein): aig1delta (deletion, cell growth assay) PMID:37787768
- pmp3: pmp3delta (deletion, cell growth assay) PMID:37787768
- rep1: rep1delta (deletion, cell growth assay) PMID:37787768
- tmf1: tmf1delta (deletion, cell growth assay) PMID:37787768
- cwf12: cwf12delta (deletion, cell growth assay) PMID:37787768
- SPOM_SPBC36.01C: SPBC36.01cdelta (deletion, cell growth assay) PMID:37787768
- ssn6: ssn6delta (deletion, cell growth assay) PMID:37787768
- SPOM_SPAC922.04: SPAC922.04delta (deletion, cell growth assay) PMID:37787768
- plh1: plh1delta (deletion, cell growth assay) PMID:37787768
- frp2: frp2delta (deletion, cell growth assay) PMID:37787768
- cdd1: cdd1delta (deletion, cell growth assay) PMID:37787768
- dli1: dli1delta (deletion, cell growth assay) PMID:37787768
- dis2 (type 1 serine/threonine-protein phosphatase catalytic subunit Dis2): dis2delta (deletion, cell growth assay) PMID:37787768
- clr1: clr1delta (deletion, cell growth assay) PMID:37787768
- SPOM_SPAC3C7.04: SPAC3C7.04delta (deletion, cell growth assay) PMID:37787768
- sdh1: sdh1delta (deletion, cell growth assay) PMID:37787768
- sla1: sla1delta (deletion, cell growth assay) PMID:37787768
- meu6: meu6delta (deletion, cell growth assay) PMID:37787768
- hmt2: hmt2delta (deletion, cell growth assay) PMID:37787768
- rmr1: rmr1delta (deletion, cell growth assay) PMID:37787768
- SPOM_SPAC1952.04C: SPAC1952.04cdelta (deletion, cell growth assay) PMID:37787768
- skb5: skb5delta (deletion, cell growth assay) PMID:37787768
- naa20: naa20delta (deletion, cell growth assay) PMID:37787768
- iec1: iec1delta (deletion, cell growth assay) PMID:37787768
- SPOM_SPAC22H10.08: SPAC22H10.08delta (deletion, cell growth assay) PMID:37787768
- SPOM_SPAC7D4.08: SPAC7D4.08delta (deletion, cell growth assay) PMID:37787768
- top1: top1delta (deletion, cell growth assay) PMID:37787768
- bop1 (ubiquitin-protein ligase E3): bop1delta (deletion, cell growth assay) PMID:37787768
- air1: air1delta (deletion, cell growth assay) PMID:37787768
- SPOM_SPBC725.03: SPBC725.03delta (deletion, cell growth assay) PMID:37787768
- SPOM_SPAC513.07: SPAC513.07delta (deletion, cell growth assay) PMID:37787768
- noc12: noc12delta (deletion, cell growth assay) PMID:37787768
- sec71: sec71delta (deletion, cell growth assay) PMID:37787768
- SPOM_SPBC776.06C: SPBC776.06cdelta (deletion, cell growth assay) PMID:37787768
- gcd1: gcd1delta (deletion, cell growth assay) PMID:37787768
- eft202: eft202delta (deletion, cell growth assay) PMID:37787768
- ilv6: ilv6delta (deletion, cell growth assay) PMID:37787768
- rqt2: rqt2delta (deletion, cell growth assay) PMID:37787768
- get1: get1delta (deletion, cell growth assay) PMID:37787768
- rpb9: rpb9delta (deletion, cell growth assay) PMID:37787768
- eno102: eno102delta (deletion, cell growth assay) PMID:37787768
- icl1: icl1delta (deletion, cell growth assay) PMID:37787768
- mug143: mug143delta (deletion, cell growth assay) PMID:37787768
- SPOM_SPCC18.02: SPCC18.02delta (deletion, cell growth assay) PMID:37787768
- SPOM_SPAC1B3.08: SPAC1B3.08delta (deletion, cell growth assay) PMID:37787768
- kap123: kap123delta (deletion, cell growth assay) PMID:37787768
- sec2302: sec2302delta (deletion, cell growth assay) PMID:37787768
- igo1: igo1delta (deletion, cell growth assay) PMID:37787768
- SPOM_SPAC15E1.02C: SPAC15E1.02cdelta (deletion, cell growth assay) PMID:37787768
- cti1: cti1delta (deletion, cell growth assay) PMID:37787768
- cdr1: cdr1delta (deletion, cell growth assay) PMID:37787768
- tsn1: tsn1delta (deletion, cell growth assay) PMID:37787768
- rpl1001: rpl1001delta (deletion, cell growth assay) PMID:37787768
- SPOM_SPAC23C11.06C: SPAC23C11.06cdelta (deletion, cell growth assay) PMID:37787768
- pho84: pho84delta (deletion, cell growth assay) PMID:37787768
- SPOM_SPAC29E6.07: SPAC29E6.07delta (deletion, cell growth assay) PMID:37787768
- tcd1: tcd1delta (deletion, cell growth assay) PMID:37787768
- SPOM_SPCC550.08 (N-acetyltransferase): SPCC550.08delta (deletion, cell growth assay) PMID:37787768
- SPOM_SPAC23C4.09C: SPAC23C4.09cdelta (deletion, cell growth assay) PMID:37787768
- clu1 (protein Clu1): clu1delta (deletion, cell growth assay) PMID:37787768
- idp1: idp1delta (deletion, cell growth assay) PMID:37787768
- SPOM_SPBC1683.02: dea3delta (deletion, cell growth assay) PMID:37787768
- ath1 (ataxin-2-like protein): ath1delta (deletion, cell growth assay) PMID:37787768
- ayr1: ayr1delta (deletion, cell growth assay) PMID:37787768
- vps8: vps8delta (deletion, cell growth assay) PMID:37787768
- tim11: tim11delta (deletion, cell growth assay) PMID:37787768
- coq4: coq4delta (deletion, cell growth assay) PMID:37787768
- pku70: pku70delta (deletion, cell growth assay) PMID:37787768
- cmr2: cmr2delta (deletion, cell growth assay) PMID:37787768
- rps2801: rps2801delta (deletion, cell growth assay) PMID:37787768
- nud3: nud3delta (deletion, cell growth assay) PMID:37787768
- met11: met11delta (deletion, cell growth assay) PMID:37787768
- mfm2: mfm2delta (deletion, cell growth assay) PMID:37787768
- msn5: msn5delta (deletion, cell growth assay) PMID:37787768
- ubr11: ubr11delta (deletion, cell growth assay) PMID:37787768
- atg13: atg13delta (deletion, cell growth assay) PMID:37787768
- vip1: vip1delta (deletion, cell growth assay) PMID:37787768
- sei1: sei1delta (deletion, cell growth assay) PMID:37787768
- dpb4: dpb4delta (deletion, cell growth assay) PMID:37787768
- tho4: tho4delta (deletion, cell growth assay) PMID:37787768
- ain1: ain1delta (deletion, cell growth assay) PMID:37787768
- jnm1: jnm1delta (deletion, cell growth assay) PMID:37787768
- rqc1: rqc1delta (deletion, cell growth assay) PMID:37787768
- twf1: twf1delta (deletion, cell growth assay) PMID:37787768
- cid1: cid1delta (deletion, cell growth assay) PMID:37787768
- gep3: gep3delta (deletion, cell growth assay) PMID:37787768
- gyp3: gyp3delta (deletion, cell growth assay) PMID:37787768
- fft2 (protein Fft2): fft2delta (deletion, cell growth assay) PMID:37787768
- rpl3801: rpl3801delta (deletion, cell growth assay) PMID:37787768
- phx1: phx1delta (deletion, cell growth assay) PMID:37787768
- klf1: klf1delta (deletion, cell growth assay) PMID:37787768
- SPOM_SPCC24B10.20: SPCC24B10.20delta (deletion, cell growth assay) PMID:37787768
- mug109: mug109delta (deletion, cell growth assay) PMID:37787768
- tif452: tif452delta (deletion, cell growth assay) PMID:37787768
- rad52 (DNA recombination mediator Rad52 (previously Rad22)): rad52delta (deletion, cell growth assay) PMID:37787768
- dug1: dug1delta (deletion, cell growth assay) PMID:37787768
- ubp5 (ubiquitin hydrolase Ubp5): ubp5delta (deletion, cell growth assay) PMID:37787768
- sdj1: sdj1delta (deletion, cell growth assay) PMID:37787768
- ire1: ire1delta (deletion, cell growth assay) PMID:37787768
- bro1: bro1delta (deletion, cell growth assay) PMID:37787768
- ubc16: pex4delta (deletion, cell growth assay) PMID:37787768
- gfh1: gfh1delta (deletion, cell growth assay) PMID:37787768
- grx5 (monothiol glutaredoxin Grx5): grx5delta (deletion, cell growth assay) PMID:37787768
- tsf1: tsf1delta (deletion, cell growth assay) PMID:37787768
- pzh1: pzh1delta (deletion, cell growth assay) PMID:37787768
- mfc1: mfc1delta (deletion, cell growth assay) PMID:37787768
- yhb1: yhb1delta (deletion, cell growth assay) PMID:37787768
- fra1: fra1delta (deletion, cell growth assay) PMID:37787768
- pus1: pus1delta (deletion, cell growth assay) PMID:37787768
- cuf1 (Cu-sensing transcription factor Cuf1): cuf1delta (deletion, cell growth assay) PMID:37787768
- siw14: siw14delta (deletion, cell growth assay) PMID:37787768
- hst4: hst4delta (deletion, cell growth assay) PMID:37787768
- rga4 (Rho-type GTPase-activating protein Rga4): rga4delta (deletion, cell growth assay) PMID:37787768
- rpl302: rpl302delta (deletion, cell growth assay) PMID:37787768
- gef3: gef3delta (deletion, cell growth assay) PMID:37787768
- sac32: sac32delta (deletion, cell growth assay) PMID:37787768
- ubx4: ubx4delta (deletion, cell growth assay) PMID:37787768
- fmo1: fmo1delta (deletion, cell growth assay) PMID:37787768
- nde1: nde1delta (deletion, cell growth assay) PMID:37787768
- mcl1: mcl1delta (deletion, cell growth assay) PMID:37787768
- SPOM_SPBC1539.02: SPBC1539.02delta (deletion, cell growth assay) PMID:37787768
- SPOM_SPCC584.13: SPCC584.13delta (deletion, cell growth assay) PMID:37787768
- lcl3: lcl3delta (deletion, cell growth assay) PMID:37787768
- azr1: azr1delta (deletion, cell growth assay) PMID:37787768
- sds21: sds21delta (deletion, cell growth assay) PMID:37787768
- mug123: mug123delta (deletion, cell growth assay) PMID:37787768
- pab2: pab2delta (deletion, cell growth assay) PMID:37787768
- bun62: bun62delta (deletion, cell growth assay) PMID:37787768
- hrk1: hrk1delta (deletion, cell growth assay) PMID:37787768
- SPOM_SPBC887.08: SPBC887.08delta (deletion, cell growth assay) PMID:37787768
- bun107: bun107delta (deletion, cell growth assay) PMID:37787768
- mss1 (GTPase mss1): mss1delta (deletion, cell growth assay) PMID:37787768
- ski3: ski3delta (deletion, cell growth assay) PMID:37787768
- gda1: gda1delta (deletion, cell growth assay) PMID:37787768
- mug165: mug165delta (deletion, cell growth assay) PMID:37787768
- prw1: prw1delta (deletion, cell growth assay) PMID:37787768
- sst2: sst2delta (deletion, cell growth assay) PMID:37787768
- SPOM_SPCC895.08C: SPCC895.08cdelta (deletion, cell growth assay) PMID:37787768
- eta2: eta2delta (deletion, cell growth assay) PMID:37787768
- aah3: aah3delta (deletion, cell growth assay) PMID:37787768
- apq12: apq12delta (deletion, cell growth assay) PMID:37787768
- fis1: fis1delta (deletion, cell growth assay) PMID:37787768
- rpp102: rpp102delta (deletion, cell growth assay) PMID:37787768
- avl9: avl9delta (deletion, cell growth assay) PMID:37787768
- vps68: vps68delta (deletion, cell growth assay) PMID:37787768
- lon1: lon1delta (deletion, cell growth assay) PMID:37787768
- SPOM_SPCC74.04: SPCC74.04delta (deletion, cell growth assay) PMID:37787768
- fil1: fil1delta (deletion, cell growth assay) PMID:37787768
- SPOM_SPCC622.01C: SPCC622.01cdelta (deletion, cell growth assay) PMID:37787768
- fra2: fra2delta (deletion, cell growth assay) PMID:37787768
- fap2: fap2delta (deletion, cell growth assay) PMID:37787768
- lkh1: lkh1delta (deletion, cell growth assay) PMID:37787768
- rps1602: rps1602delta (deletion, cell growth assay) PMID:37787768
- prl65: prl65delta (deletion, cell growth assay) PMID:37787768
- scn3: scn3delta (deletion, cell growth assay) PMID:37787768
- pex5: pex5delta (deletion, cell growth assay) PMID:37787768
- dot2: dot2delta (deletion, cell growth assay) PMID:37787768
- hob1: hob1delta (deletion, cell growth assay) PMID:37787768
- gga21: gga21delta (deletion, cell growth assay) PMID:37787768
- srs2: srs2delta (deletion, cell growth assay) PMID:37787768
- SPOM_SPAC23D3.03C: SPAC23D3.03cdelta (deletion, cell growth assay) PMID:37787768
- ght3: ght3delta (deletion, cell growth assay) PMID:37787768
- swd22: swd22delta (deletion, cell growth assay) PMID:37787768
- cce1: cce1delta (deletion, cell growth assay) PMID:37787768
- ppk25: ppk25delta (deletion, cell growth assay) PMID:37787768
- prp17: prp17delta (deletion, cell growth assay) PMID:37787768
- dcc1: dcc1delta (deletion, cell growth assay) PMID:37787768
- mfs2: mfs2delta (deletion, cell growth assay) PMID:37787768
- int6: int6+ (wild_type, Overexpression, cell growth assay) PMID:11071922
- SPOM_SPAC11D3.03C: SPAC11D3.03cdelta (deletion, cell growth assay) PMID:37787768
- pho7: pho7delta (deletion, cell growth assay) PMID:37787768
- SPOM_SPCC320.06: SPCC320.06delta (deletion, cell growth assay) PMID:37787768
- rhp41: rhp41delta (deletion, cell growth assay) PMID:37787768
- laf1: laf1delta (deletion, cell growth assay) PMID:37787768
- rps402: rps402delta (deletion, cell growth assay) PMID:37787768
- lys1: lys1delta (deletion, cell growth assay) PMID:37787768
- rmn1: rmn1delta (deletion, cell growth assay) PMID:37787768
- grx3: grx3delta (deletion, cell growth assay) PMID:37787768
- pdc202: pdc202delta (deletion, cell growth assay) PMID:37787768
- SPOM_SPAC24H6.10C: aro4delta (deletion, cell growth assay) PMID:37787768
- rlc1: rlc1delta (deletion, cell growth assay) PMID:37787768
- yap18: yap18delta (deletion, cell growth assay) PMID:37787768
- vps1: vps1delta (deletion, cell growth assay) PMID:37787768
- png3: png3delta (deletion, cell growth assay) PMID:37787768
- spf31: spf31delta (deletion, cell growth assay) PMID:37787768
- pof5: pof5delta (deletion, cell growth assay) PMID:37787768
- rex4: rex4delta (deletion, cell growth assay) PMID:37787768
- mpn1: mpn1delta (deletion, cell growth assay) PMID:37787768
- rpl4301: rpl4301delta (deletion, cell growth assay) PMID:37787768
- crn1: crn1delta (deletion, cell growth assay) PMID:37787768
- spt6: spt6delta (deletion, cell growth assay) PMID:37787768
- sst4: sst4delta (deletion, cell growth assay) PMID:37787768
- aut12 (autophagy associated protein Aut12): mon1delta (deletion, cell growth assay) PMID:37787768
- tfs1: tfs1delta (deletion, cell growth assay) PMID:37787768
- SPOM_SPCC777.17C: SPCC777.17cdelta (deletion, cell growth assay) PMID:37787768
- scp1 (Sre1 cleavage-activating protein Scap Scp1): scp1delta (deletion, cell growth assay) PMID:37787768
- nep2: nep2delta (deletion, cell growth assay) PMID:37787768
- mep33: mep33delta (deletion, cell growth assay) PMID:37787768
- yea4: yea4delta (deletion, cell growth assay) PMID:37787768
- SPOM_SPCC330.07C: SPCC330.07cdelta (deletion, cell growth assay) PMID:37787768
- gtp1: gtp1delta (deletion, cell growth assay) PMID:37787768
- hip4: hip4delta (deletion, cell growth assay) PMID:37787768
- nrl1: nrl1delta (deletion, cell growth assay) PMID:37787768
- pom2: pom2delta (deletion, cell growth assay) PMID:37787768
- SPOM_SPBC83.16C: SPBC83.16cdelta (deletion, cell growth assay) PMID:37787768
- atb2: atb2delta (deletion, cell growth assay) PMID:37787768
- bfr1: bfr1+ (wild_type, Overexpression, cell growth assay) PMID:7646493
- pex14: pex14delta (deletion, cell growth assay) PMID:37787768
- sst1: sst1delta (deletion, cell growth assay) PMID:37787768
- SPOM_SPAC222.13C: SPAC222.13cdelta (deletion, cell growth assay) PMID:37787768
- sre1: sre1delta (deletion, cell growth assay) PMID:37787768
- tif51: tif51delta (deletion, cell growth assay) PMID:37787768
- SPOM_SPBP23A10.11C (circularly permuted 1,3-beta-glucanase): SPBP23A10.11cdelta (deletion, cell growth assay) PMID:37787768
- rnh202: rnh202delta (deletion, cell growth assay) PMID:37787768
- omh5: omh5delta (deletion, cell growth assay) PMID:37787768
- SPOM_SPCC777.12C: SPCC777.12cdelta (deletion, cell growth assay) PMID:37787768
- wos2: wos2delta (deletion, cell growth assay) PMID:37787768

Identifier: FYPO:0000764
Synonyms: resistance to cycloheximide during vegetative growth; resistant to cycloheximide
Parent terms: is a increased resistance to chemical during vegetative growth
